Disease: Cataract, Autosomal Dominant Nuclear
Species: Homo sapiens
Database: Rat Genome Database disease ontology annotations
Identifier: DOID:9008035
Parent terms: is a cataract
Evidence codes: IAGP association of genotype and phenotype

Genes annotated directly (2):
- CRYBA1 (crystallin beta A1): IAGP PMID:22665976
- GJA3 (gap junction protein alpha 3): IAGP PMID:15448617
